Set: Guttate Psoriasis
Species: Homo sapiens
Database: Harmonizome dataset DisGeNET Gene-Disease Associations
Link: https://www.disgenet.org/browser/0/1/0/C0343052
Set type: disease
Association: gene-disease associations curated from genetic association studies
Measurement: genetic association by data aggregation from genome-wide association and other genetic association studies

Genes (10):
- IL17A (interleukin 17A)
- HLA-C (major histocompatibility complex, class I, C)
- HLA-DOA (major histocompatibility complex, class II, DO alpha)
- RXRB (retinoid X receptor beta)
- IL4 (interleukin 4)
- NOD2 (nucleotide binding oligomerization domain containing 2)
- XPR1 (xenotropic and polytropic retrovirus receptor 1)
- APOE (apolipoprotein E)
- IFNG (interferon gamma)
- IL9 (interleukin 9)
